Organism: Homo sapiens
Source: DSigDB
Evidence: text mining of abstracts

Genes named with it (6):
- VIM (vimentin): PMID 24724086, 21670192, 21635662, 22357501, 24789180, 20649801
- EFEMP2 (EGF-like fibulin extracellular matrix protein 2): PMID 24720586, 20844213, 22796889, 24273260, 24964660, 22259214
- KSR1 (kinase suppressor of ras 1): PMID 23201272, 23182539, 20499202, 22205812, 22407042, 20728316
- AMBP (alpha-1-microglobulin/bikunin precursor): PMID 21271945, 23002406, 24307946, 22749057, 23623624, 23954065
- SUMF2 (sulfatase modifying factor 2): PMID 22744760, 21412593, 19745032, 23034714, 23587779, 20564966
- REG3A (regenerating family member 3 alpha): PMID 24724086, 22357501, 24789180, 21835972, 24312823

Compound: Ertapenem
